Kinase: ABL2 (ABL proto-oncogene 2, non-receptor tyrosine kinase)
Species: Homo sapiens
Database: KEA3, PTMsigDB library
Content: substrates from PTMsigDB

Substrates (12):
ABL2, CAT, CEBPB, CRK, GPX1, HRAS, ITGB1, LGALS3, MAPT, PDGFRB, PSMA7, SIVA1
